Organism: Bos taurus
Source: Gene Ontology annotations
Aspect: molecular function
Evidence codes: IEA electronic annotation

Genes annotated directly (3):
- OSBPL1A (oxysterol binding protein like 1A): enables, IEA
- RILP (Rab interacting lysosomal protein): contributes to, IEA
- SLC38A9 (solute carrier family 38 member 9): enables, IEA

GO term: sterol sensor activity
Binding to and responding, e.g. by conformational change, to changes in the cellular level of a sterol.
Identifier: GO:0032935
Synonyms: sterol sensing activity
Parent terms: is a lipid sensor activity
